3'-phosphoadenosine 5'-phosphosulfate biosynthetic process
Mus musculus, Gene Ontology annotations

The chemical reactions and pathways resulting in the formation of 3'-phosphoadenosine 5'-phosphosulfate, a naturally occurring mixed anhydride. It is an intermediate in the formation of a variety of sulfo compounds in biological systems.

Identifier: GO:0050428
Synonyms: 3'-phosphoadenosine 5'-phosphosulfate anabolism; 3'-phosphoadenosine 5'-phosphosulfate biosynthesis; 3'-phosphoadenosine 5'-phosphosulfate formation; 3'-phosphoadenosine 5'-phosphosulfate synthesis; 3'-phosphoadenosine 5'-phosphosulphate biosynthesis; 3'-phosphoadenosine 5'-phosphosulphate biosynthetic process
Parent terms: is a purine ribonucleotide biosynthetic process; is a purine ribonucleoside bisphosphate biosynthetic process; is a sulfur compound biosynthetic process; is a 3'-phosphoadenosine 5'-phosphosulfate metabolic process
Aspect: biological process
Evidence codes: IBA biological aspect of ancestor; IDA direct assay; IEA electronic annotation; IMP mutant phenotype; ISO sequence orthology

Genes annotated directly (2):
- Papss1 (3'-phosphoadenosine 5'-phosphosulfate synthase 1): acts upstream of or within, IDA PMID:12414806 | involved in, IDA PMID:7493984; IDA PMID:9545271; IBA; IEA; 1 more
- Papss2 (3'-phosphoadenosine 5'-phosphosulfate synthase 2): involved in, IDA PMID:10559207; IMP PMID:9671738; IBA; IEA; 1 more
